# Eosinophil, Artery

Organism: Homo sapiens
Source: CellMarker 2.0
Tissue: Artery
Condition: normal

Marker genes (1):
- EMBP: experiment (PMID 30506885)

Cell Ontology: CL:0000771
Papers: Extracellular traps derived from macrophages, mast cells, eosinophils and neutrophils are generated in a time-dependent manner during atherothrombosis. The Journal of pathology 2019 (PMID 30506885)
